Relations of Homo sapiens GSTP1 in MSigDB transcription factor motif sets, through Pathway Commons

GSTP1 has its expression controlled by JUN; MAFG; NFE2; NFE2L1; SP1.